# non-syndromic X-linked intellectual disability ARX-related

Organism: Xenopus tropicalis
Source: Alliance of Genome Resources disease annotations
Evidence codes: IEA electronic annotation

A non-syndromic X-linked intellectual disability characterized by moderate to profound intellectual disability with variable additional features that has material basis in hemizygous mutation in ARX on chromosome Xp21.3.

Associated genes (1):
- arx (aristaless related homeobox): implicated via orthology, IEA based on ARX (Hsa)

Identifier: DOID:0112021
Synonyms: ARX-related intellectual disability; INTELLECTUAL DISABILITY, X-LINKED, WITH OR WITHOUT SEIZURES, ARX-RELATED; MRX29; MRX32; MRX33; MRX38
Parent terms: is a non-syndromic X-linked intellectual disability; is a X-linked recessive disease
